large ribosomal subunit
Candida albicans SC5314, Gene Ontology annotations

The larger of the two subunits of a ribosome. Two sites on the ribosomal large subunit are involved in translation, namely the aminoacyl site (A site) and peptidyl site (P site).

Identifier: GO:0015934
Synonyms: ribosomal large subunit
Parent terms: is a ribosomal subunit
Child terms with annotated genes: organellar large ribosomal subunit (36); cytosolic large ribosomal subunit (48)
Aspect: cellular component
Evidence codes: IEA electronic annotation

Genes annotated directly: part of, IEA (11):
- CAALFM_C102330CA (60S ribosomal protein uL24)
- CAALFM_C300450CA (mitochondrial 54S ribosomal protein uL2m)
- CAALFM_C403410WA (mitochondrial 54S ribosomal protein uL22m)
- CAALFM_C500030WA (mitochondrial 54S ribosomal protein uL1m)
- CAALFM_C500130CA (mitochondrial 54S ribosomal protein uL14m)
- CAALFM_CR04580WA (mitochondrial 54S ribosomal protein bL32m)
- MRPL10 (mitochondrial 54S ribosomal protein uL15m)
- MRPL33 (mitochondrial 54S ribosomal protein uL30m)
- RPL10A (60S ribosomal protein uL1)
- RPL16A (60S ribosomal protein uL13)
- RPL17B (60S ribosomal protein uL22)

Further genes annotated to more specific terms (74):
RPP0, CAALFM_C203950WA, RPL4B, RDN58, MRP7, RPL43A, CAALFM_C207680WA, CAALFM_C101580WA, CAALFM_C500320WA, RPL9B, CAALFM_C201740CA, RPL32, RPL25, IMG2, RPL8B, RPL20B, MRPL19, RPL82, RPL3, MRPL6, CAALFM_C404820CA, CAALFM_C205710CA, RPL35, CAALFM_C105720WA, RDN5,
CAALFM_CR05150WA, RDN25, RPL5, RRNL, MRP20, RPL19A, RPL24A, RPP1A, CAALFM_C111880WA, CAALFM_C501050CA, CAALFM_C106470WA, MRPL27, RPL10, CAALFM_C104820CA, MRPL37, CAALFM_C201030WA, CAALFM_CR00490WA, RPL37B, CAALFM_C112610WA, RPL42, RPL30, RPL23A, CAALFM_C503410CA, CAALFM_C205410WA, RPL15A,
MRPL36, RPP1B, RPL39, RPL21A, CAALFM_C500820WA, CAALFM_C207190CA, RPL6, YML6, RPL27A, RPL2, RPL28, RPL14, RPL11, RPL18, RPL7, CAALFM_CR10830CA, CAALFM_C106890CA, RPL29, CAALFM_C703000CA, RPL13, RPL12, RPL38, CAALFM_CR07320CA, MRPL8
